# C-X-C chemokine binding (GO:0019958)

Organism: Rattus norvegicus
Source: miEAA, GO Annotations indirect mature

microRNAs (1):
rno-miR-141-3p
